# negative regulation of metalloendopeptidase activity involved in amyloid precursor protein catabolic process (GO:1902963)

Organism: Mus musculus
Source: miEAA, GO Annotations indirect mature

microRNAs (2):
mmu-miR-301b-3p, mmu-miR-362-5p
